apoptosis fails to occur WBPhenotype:0000184
Caenorhabditis elegans, WormEnrichr library RNAi Phenotypes WormBase 2018

Set type: genes associated with a phenotype

Genes (82):
- mup-4 (Transmembrane matrix receptor MUP-4)
- act-1 (Actin-1)
- eif-3.C (Eukaryotic translation initiation factor 3 subunit C)
- eef-1A.2 (Elongation factor 1-alpha)
- rps-26 (Small ribosomal subunit protein eS26)
- tbg-1 (Tubulin gamma chain)
- rps-23 (Small ribosomal subunit protein uS12)
- Y48G8AL.7 (Origin recognition complex subunit 6)
- act-4 (Actin;Actin-4)
- act-5 (Actin)
- puf-3 (PUM-HD domain-containing protein)
- ced-3 (Cell death protein 3 subunit p17)
- inx-9 (Innexin)
- pcyt-1 (Putative choline-phosphate cytidylyltransferase;choline-phosphate cytidylyltransferase)
- ced-4 (Cell death protein 4)
- atm-1 (Serine/threonine-protein kinase ATM)
- T09B9.1 (Alpha/beta hydrolase fold-3 domain-containing protein)
- rps-7 (Small ribosomal subunit protein eS7)
- sex-1 (Steroid hormone receptor family member cnr14)
- hsp-1 (Heat shock protein hsp-1)
- eif-3.I (Eukaryotic translation initiation factor 3 subunit I;Serine-threonine kinase receptor-associated protein)
- fath-1 (Fatty acid 2-hydroxylase)
- rps-9 (Small ribosomal subunit protein uS4)
- ina-1 (Integrin alpha ina-1)
- snr-7 (putative small nuclear ribonucleoprotein G)
- noca-1 (Non-centrosomal microtubule array protein 1)
- rpl-19 (Large ribosomal subunit protein eL19)
- efl-1 (E2F/DP family winged-helix DNA-binding domain-containing protein)
- rps-8 (Small ribosomal subunit protein eS8)
- eef-1A.1 (Elongation factor 1-alpha)
- rpl-10a (Large ribosomal subunit protein uL1)
- rps-3A (Small ribosomal subunit protein eS1)
- act-2 (Actin-2)
- ect-2 (Protein ECT2)
- nola-3 (Putative H/ACA ribonucleoprotein complex subunit 3)
- rpl-12 (Large ribosomal subunit protein uL11)
- vps-4 (vesicle-fusing ATPase)
- lpin-1 (LNS2/PITP domain-containing protein)
- lin-35 (Retinoblastoma-like protein homolog lin-35)
- rbx-1 (RING-box protein 1)
- lsm-5 (U6 snRNA-associated Sm-like protein LSm5)
- nmy-2 (Myosin-11)
- eif-2beta (Eukaryotic translation initiation factor 2 subunit 2)
- cdc-25.1 (M-phase inducer phosphatase cdc-25.1)
- rpl-15 (Large ribosomal subunit protein eL15)
- ccnk-1 (Cyclin-like domain-containing protein)
- rps-27A (Ubiquitin-like protein 1)
- rpl-26 (Large ribosomal subunit protein uL24)
- hlh-2 (Helix-loop-helix protein hlh-2)
- ostb-1 (Dolichyl-diphosphooligosaccharide--protein glycosyltransferase 48 kDa subunit)
- trcs-2 (TRansport of membrane to Cell Surface)
- puf-11 (PUM-HD domain-containing protein)
- dnj-11 (DnaJ homolog subfamily C member 2)
- rps-5 (Small ribosomal subunit protein uS7)
- rps-6 (Small ribosomal subunit protein eS6)
- rpl-39 (Large ribosomal subunit protein eL39)
- pbs-2 (Proteasome subunit beta)
- rps-19 (Small ribosomal subunit protein eS19)
- arf-1 (ADP-ribosylation factor 1-like 2)
- exos-3 (Exosome complex component RRP40)
- chs-1 (Chitin synthase chs-1)
- rho-1 (Ras-like GTP-binding protein rhoA)
- hlh-3 (Helix-loop-helix protein 3)
- csn-6 (COP9 signalosome complex subunit 6)
- ubq-2 (Ubiquitin)
- inx-14 (Innexin-14)
- fasn-1 (Fatty acid synthase)
- grl-10 (Ground-like domain-containing protein)
- inx-8 (Innexin-8)
- rpl-17 (Large ribosomal subunit protein uL22)
- snr-5 (putative small nuclear ribonucleoprotein F)
- mog-5 (putative pre-mRNA-splicing factor ATP-dependent RNA helicase mog-5)
- pars-1 (proline--tRNA ligase)
- ZC434.4 (Ribosomal RNA-processing protein 7 homolog)
- act-3 (Actin-3)
- vha-11 (V-type proton ATPase subunit C)
- ctps-1 (CTP synthase)
- rps-10 (Plectin/eS10 N-terminal domain-containing protein)
- mcd-1 (Modifier of cell death)
- rpl-31 (Large ribosomal subunit protein eL31)
- trcs-1 (Alpha/beta hydrolase fold-3 domain-containing protein)
- C25A1.16 (uncharacterized protein)
